antennal basiconic sensillum ab2
Drosophila melanogaster, Alliance of Genome Resources curated wild-type expression

Large olfactory basiconic sensillum of the antenna that houses the dendrites of two highly-branched olfactory receptor neurons (Shanbhag et al., 1999), expressing Or59b and Or85a (Couto et al., 2005; Grabe et al., 2016). It has a pore size of about 50 nm and a pore density of about 19 pores per square micrometer (Shanbhag et al., 1999). There are more of these sensilla in females than males (Shanbhag et al., 1999; Grabe et al, 2016).

Identifier: FBbt:00067002
Synonyms: antennal basiconic sensillum LB-I; antennal large basiconic sensillum ab2; antennal sensillum basiconicum LB-I
Parent terms: is a large basiconic sensillum of antennal segment 3

Genes expressed here (7):
- Obp28a (Odorant-binding protein 28a): (adult stage, immunohistochemistry) PMID:11754509; (adult stage, RNA in situ) PMID:27845621
- Obp83a (Odorant-binding protein 83a): (adult stage, RNA in situ) PMID:27845621
- Obp83b (Odorant-binding protein 83b): (adult stage, RNA in situ) PMID:27845621
- Or22a (Odorant receptor 22a): (adult stage, immunohistochemistry) PMID:12628173
- Or22b (Odorant receptor 22b): (adult stage, immunohistochemistry) PMID:12628173
- Or59b (Odorant receptor 59b): (adult stage, in situ reporter) PMID:16139208; (adult stage, in situ reporter) PMID:27845621
- Or85a (Odorant receptor 85a): (adult stage, in situ reporter) PMID:16139208
